# discrete subaortic stenosis

Organism: Rattus norvegicus
Source: Alliance of Genome Resources disease annotations
Evidence codes: IMP mutant phenotype

A type of constriction that is caused by the presence of a fibrous ring (discrete type) below the AORTIC VALVE, anywhere between the aortic valve and the MITRAL VALVE. It is characterized by restricted outflow from the LEFT VENTRICLE into the AORTA.

Associated genes (1):
- Fads2 (fatty acid desaturase 2): implicated, IMP PMID:24284026

Identifier: DOID:5804
Synonyms: discrete subaortic stenoses
Parent terms: is a subvalvular aortic stenosis
